Organism: Homo sapiens
Source: ChEA3 tissue library, heart
Content: genes co-expressed with the factor in samples of this tissue

Co-expressed genes (300):
CDC23, DDX20, WDCP, VIPAS39, GDI2, ACTL6A, ZW10, DESI2, ZNF627, SMG8, CLP1, PGBD1, ZSCAN16, DDX50, POLR2B, MTMR2, ETAA1, ZBTB33, SLC18B1, NIPA2, ZNF180, NXT2, TRIM5, ARMCX5, ZDHHC13,
C10orf88, ZUP1, UBTD2, ZSWIM3, GTF2B, DCLRE1A, ZNF823, ZNF416, PPP4R1, TRIM37, POP1, LPIN2, DCPH1, DHX40, CRNKL1, FASTKD3, SMARCAD1, ZNF473, CAPRIN1, MEX3C, EXTL2, POLR3C, SPIN3, WDR5B, HEATR6,
ZNF35, RBBP9, SAXO6, WDR48, TOPBP1, TMEM184C, RCOR1, SLC35B4, RARS2, GTF2H3, ENOPH1, LDAH, AASDH, ABHD17B, SLC30A6, AGPS, PRRC1, CCDC77, RARS1, GSKIP, C4orf46, PRORP, PLRG1, PCGF6, COPB1,
GORAB, RMND1, METTL18, RYK, YARS2, RRAGB, POLR3F, HS2ST1, RIMOC1, PLPP6, XRN2, WDR75, SLC71A1, RAD54B, KIAA0753, PDCL, KLHL20, CUL2, SEPTIN10, WDR53, SRP54, DDX47, TTC27, ZNF184, XRCC5,
UTP14A, DDX52, EIF4G2, MGME1, ZBTB49, AKAP10, TTC9C, SLC37A3, DNAAF2, JADE3, ACACA, DDX31, TAF2, NOC3L, POLR1B, MAP2K4, RTL10, ZBTB2, PALS1, BORA, LRRC40, MED20, TIGD2, RMI1, NDC1,
BLMH, NARS1, ASTE1, BBS10, RTCB, TAF9, ZFYVE9, MED1, STARD3NL, CCDC6, PPP4R3A, CCT2, TOPORS, SDAD1, CSTF1, RNGTT, TGDS, APAF1, PSMD10, FIGNL1, MTNAP1, SPIN1, DCAF13, CPSF3, ZNF561,
VPS41, TSR1, SPATA31H1, IDH1, GMPR2, WDR35, ZNF155, CMTR2, DUSP11, RRP1B, ZNF215, MINPP1, CLTC, YAE1, MIS12, ZSCAN9, ARL6, DDX18, ZNF625-ZNF20, MAP3K7, PWWP2A, DCAF17, CKAP5, RBBP8, CCNJ,
LTA4H, TTI1, DCLRE1B, TMEM237, YME1L1, ZIK1, HACL1, PSMD5, RNF34, PMS2, KATNA1, CSE1L, RNF4, CAPZA1, WDR19, ZSCAN21, SIKE1, ADAM10, GTF2E1, KANSL2, POGLUT2, COIL, RPS6KC1, THAP12, KIAA1586,
AIRIM, SLBP, DHX8, MAPK8, AP3B1, TRMT11, ZBTB6, ZNF92, STT3A, ZKSCAN5, SKIC3, TNPO1, KLHL9, CCDC15, CHD1L, CTNND1, GOLGA7, PRKCI, RAD18, SRBD1, DBR1, ABRAXAS2, BFAR, TMEM60, PPWD1,
C1orf74, SNX7, ZBTB24, ASNSD1, AP1AR, SACM1L, CNOT6, XPO7, FIG4, LARS1, PLAA, LRRC8D, ZNF317, ZNF146, MED23, CCNG2, DHX9, FAIM, TXNDC16, TCF12, CDC42, DUSP12, ZBED4, SAMD15, NUP50,
ZMYM1, SPDL1, SRPK1, ZDHHC6, CCT8, ZNF610, PPP1R8, IFT88, SS18, IARS1, EEF1B2, BRD8, PCNA, CSTF2, EIF2S1, SUDS3, ZNF749, ZFP69B, TAF5, OXSR1, POLE3, TAF1B, WAPL, DDX42, NBN,
HMGXB4, ARL6IP1, NFYA, APTX, EXOC5, RNF111, RBM12, E2F3, DCK, TRIAP1, RALGPS2, CCT5, DERA, TDG, BBS7, SF3B1, INTS14, FAF2, MFAP1, EXOSC9, CHD8, FBXO33, INTS13, SLC35F2, RBM45

Transcription factor: ZKSCAN4 (zinc finger with KRAB and SCAN domains 4)
